Gene set: PMC4754024 F1
Species: Homo sapiens
Database: Enrichr library PFOCR Pathways 2023
Study: PMC4754024
Set type: genes read from a pathway figure of a published paper
Resource: https://pfocr.wikipathways.org/

Genes (10):
- AKT1 (AKT serine/threonine kinase 1)
- ETS2 (ETS proto-oncogene 2, transcription factor)
- IRF1 (interferon regulatory factor 1)
- IRF3 (interferon regulatory factor 3)
- IRF5 (interferon regulatory factor 5)
- IRF8 (interferon regulatory factor 8)
- MYD88 (MYD88 innate immune signal transduction adaptor)
- TLR2 (toll like receptor 2)
- TLR4 (toll like receptor 4)
- TLR9 (toll like receptor 9)
